microRNA set: GCAUGAA
Species: Rattus norvegicus
Database: miEAA, miRBase Seed family mature

microRNAs (1):
- rno-miR-3583-5p
